Organism: Homo sapiens
Source: Enrichr library lncHUB lncRNA Co-Expression
Set type: genes whose expression correlates most with the named gene across public RNA-seq samples
Resource: https://amp.pharm.mssm.edu/lnchub/

Genes (99):
- NMUR1 (neuromedin U receptor 1)
- CLEC12A (C-type lectin domain family 12 member A)
- GOLGA8K (golgin A8 family member K)
- DCANP1 (dendritic cell associated nuclear protein 1)
- CLEC1B (C-type lectin domain family 1 member B)
- MYO1F (myosin IF)
- PLPPR3 (phospholipid phosphatase related 3)
- ARRDC5 (arrestin domain containing 5)
- MS4A4E (membrane spanning 4-domains A4E)
- C6orf163 (chromosome 6 open reading frame 163)
- PEAK3 (PEAK family member 3)
- ADAT2 (adenosine deaminase tRNA specific 2)
- GOLGA8R (golgin A8 family member R)
- NUTM2G (NUT family member 2G)
- SLC22A16 (solute carrier family 22 member 16)
- DNHD1 (dynein heavy chain domain 1)
- TMEM212 (transmembrane protein 212)
- LAIR1 (leukocyte associated immunoglobulin like receptor 1)
- ARL5C (ARF like GTPase 5C)
- P2RY8 (P2Y receptor family member 8)
- C11orf21 (chromosome 11 open reading frame 21)
- RNASE2 (ribonuclease A family member 2)
- SPNS3 (SPNS lysolipid transporter 3, sphingosine-1-phosphate (putative))
- GOLGA8S (golgin A8 family member S)
- WDR49 (WD repeat domain 49)
- RSKR (ribosomal protein S6 kinase related)
- EMB (embigin)
- ZNF66 (zinc finger protein 66)
- GOLGA8N (golgin A8 family member N)
- SPDYE8 (speedy/RINGO cell cycle regulator family member E8)
- CLEC11A (C-type lectin domain containing 11A)
- ARMH1 (armadillo like helical domain containing 1)
- TAS2R60 (taste 2 receptor member 60)
- MSH5 (mutS homolog 5)
- HSH2D (hematopoietic SH2 domain containing)
- CTSG (cathepsin G)
- CARD8 (caspase recruitment domain family member 8)
- ANKRD36B (ankyrin repeat domain 36B)
- MIS18BP1 (MIS18 binding protein 1)
- CLEC12B (C-type lectin domain family 12 member B)
- EAF2 (ELL associated factor 2)
- TSSK4 (testis specific serine kinase 4)
- MPO (myeloperoxidase)
- TASL (TLR adaptor interacting with endolysosomal SLC15A4)
- ATXN3 (ataxin 3)
- BAZ2B (bromodomain adjacent to zinc finger domain 2B)
- GOLGA8H (golgin A8 family member H)
- TAS2R41 (taste 2 receptor member 41)
- PIWIL4 (piwi like RNA-mediated gene silencing 4)
- LINGO3 (leucine rich repeat and Ig domain containing 3)
- CD33 (CD33 molecule)
- ANKRD18A (ankyrin repeat domain 18A)
- SPDYE9 (speedy/RINGO cell cycle regulator family member E9)
- GOLGA8M (golgin A8 family member M)
- RNASE3 (ribonuclease A family member 3)
- BTBD18 (BTB domain containing 18)
- DEPDC5 (DEP domain containing 5, GATOR1 subcomplex subunit)
- AZU1 (azurocidin 1)
- WDFY2 (WD repeat and FYVE domain containing 2)
- PRSS57 (serine protease 57)
- RXFP2 (relaxin family peptide receptor 2)
- TIFAB (TIFA inhibitor)
- P2RX1 (purinergic receptor P2X 1)
- SRGN (serglycin)
- PDE7A (phosphodiesterase 7A)
- GFI1 (growth factor independent 1 transcriptional repressor)
- RASGRP2 (RAS guanyl releasing protein 2)
- PLA2G2C (phospholipase A2 group IIC)
- CNTRL (centriolin)
- ZNF700 (zinc finger protein 700)
- SMIM8 (small integral membrane protein 8)
- AGO4 (argonaute RISC component 4)
- TEX52 (testis expressed 52)
- GOLGA8O (golgin A8 family member O)
- SERPINB8 (serpin family B member 8)
- RAB44 (RAB44, member RAS oncogene family)
- CLTCL1 (clathrin heavy chain like 1)
- CCDC200 (coiled-coil domain containing 200)
- OR6N1 (olfactory receptor family 6 subfamily N member 1)
- ZNF814 (zinc finger protein 814)
- FAM186B (family with sequence similarity 186 member B)
- NRROS (negative regulator of reactive oxygen species)
- GOLGA8T (golgin A8 family member T)
- DNAH1 (dynein axonemal heavy chain 1)
- RFX8 (regulatory factor X8)
- ANKRD36 (ankyrin repeat domain 36)
- PKDREJ (polycystin family receptor for egg jelly)
- LYST (lysosomal trafficking regulator)
- NRG4 (neuregulin 4)
- CCDC62 (coiled-coil domain containing 62)
- SLC26A8 (solute carrier family 26 member 8)
- NLRP3 (NLR family pyrin domain containing 3)
- ZNF439 (zinc finger protein 439)
- ELANE (elastase, neutrophil expressed)
- MACROH2A1 (macroH2A.1 histone)
- PARVG (parvin gamma)
- ANKRD18B (ankyrin repeat domain 18B)
- GOLGA8Q (golgin A8 family member Q)
- GOLGA8J (golgin A8 family member J)

Gene set: TMEM212-IT1
